# proton transmembrane transporter activity

Organism: Drosophila melanogaster
Source: Gene Ontology annotations
Aspect: molecular function
Evidence codes: IEA electronic annotation

Enables the transfer of a proton from one side of a membrane to the other.

Genes annotated directly: enables, IEA (20):
- Vha44 (Vacuolar H[+] ATPase 44kD subunit)
- mt:ATPase8 (mitochondrial ATPase subunit 8)
- Vha16-1 (Vacuolar H[+] ATPase 16kD subunit 1)
- ATPsynG (ATP synthase, subunit G)
- ATPsynB (ATP synthase, subunit B)
- ATPsynGL (ATP synthase, subunit G-like)
- ATPsynE (ATP synthase, subunit E)
- VhaPPA1-1 (Vacuolar H[+] ATPase PPA1 subunit 1)
- Vha16-2 (Vacuolar H[+] ATPase 16kD subunit 2)
- knon (knotted onions)
- Vha16-4 (Vacuolar H[+] ATPase 16kD subunit 4)
- CG17300 (uncharacterized protein)
- ATPsynD (ATP synthase, subunit D)
- Vha16-5 (Vacuolar H[+] ATPase 16kD subunit 5)
- mt:ATPase6 (mitochondrial ATPase subunit 6)
- ATPsynCF6L (ATP synthase, coupling factor 6-like)
- ATPsynCF6 (ATP synthase, coupling factor 6)
- VhaPPA1-2 (Vacuolar H[+] ATPase PPA1 subunit 2)
- Vha16-3 (Vacuolar H[+] ATPase 16kD subunit 3)
- ATPsynC (ATP synthase, subunit C)

Further genes annotated to more specific terms (86):
aralar1, ATPsynbeta, ATPsynbetaL, ATPsyndelta, ATPsynepsilonL, ATPsynF, ATPsyngamma, ATPsynO, blw, CG15458, CG15459, CG15719, CG2076, CG5989, CG8051, ClC-b, ClC-c, Cyt-c1, Cyt-c1L, Letm1, lovit, mah, MFS9, mt:CoI, mt:CoII,
mt:CoIII, mt:Cyt-b, mt:ND1, mt:ND2, mt:ND3, mt:ND4, mt:ND4L, mt:ND5, mt:ND6, ND-20, ND-20L, ND-23, ND-24, ND-24L, ND-30, ND-49, ND-49L, ND-51, ND-51L1, ND-51L2, ND-75, Neb-cGP, Nha1, Nha2, Nhe1,
Nhe2, Nhe3, OtopLa, OtopLb, OtopLc, prt, RFeSP, Slc45-1, sun, VAChT, VGAT, VGlut, Vha100-1, Vha100-2, Vha100-3, Vha100-4, Vha100-5, Vha13, Vha14-1, Vha14-2, Vha26, Vha36-1, Vha36-2, Vha36-3, Vha55,
Vha68-1, Vha68-2, Vha68-3, VhaAC39-1, VhaAC39-2, VhaM9.7-a, VhaM9.7-b, VhaM9.7-c, VhaM9.7-d, VhaSFD, Vmat

Identifier: GO:0015078
Synonyms: hydrogen ion transmembrane transporter activity; proton transporter activity
Parent terms: is a monoatomic cation transmembrane transporter activity
Child terms with annotated genes: 3-sulfino-L-alanine: proton, glutamate antiporter activity (1); cytochrome-c oxidase activity (3); acetylcholine:proton antiporter activity (1); quinol-cytochrome-c reductase activity (4); NADH dehydrogenase (ubiquinone) activity (19); proton channel activity (27); solute:proton symporter activity (5); monoamine:proton antiporter activity (3); proton-transporting ATPase activity, rotational mechanism (32); metal cation:proton antiporter activity (9); chloride:proton antiporter activity (2); L-glutamate:proton antiporter activity (1); gamma-aminobutyric acid:proton antiporter activity (2)
